Gene list: 17598908-SuppTable3
Species: Homo sapiens
Database: Harmonizome dataset GeneSigDB Published Gene Signatures
Study: PMID:17598908
Link: http://genesigdb.org/genesigdb/signaturedetail.jsp?signatureId=17598908-SuppTable3
Set type: PubMedID
Association: gene-PubMedID associations by PubMedID of publication reporting gene signature
Measurement: association by data aggregation

Genes (81):
- MYO5C (myosin VC)
- CPE (carboxypeptidase E)
- ARSD (arylsulfatase D)
- UPP1 (uridine phosphorylase 1)
- SIRPA (signal regulatory protein alpha)
- MTMR2 (myotubularin related protein 2)
- NPDC1 (neural proliferation, differentiation and control 1)
- WWTR1 (WW domain containing transcription regulator 1)
- COL4A2 (collagen type IV alpha 2 chain)
- ICAM1 (intercellular adhesion molecule 1)
- ICA1 (islet cell autoantigen 1)
- SLC9A6 (solute carrier family 9 member A6)
- TXNRD1 (thioredoxin reductase 1)
- SLC39A6 (solute carrier family 39 member 6)
- CDC25B (cell division cycle 25B)
- EPB41L2 (erythrocyte membrane protein band 4.1 like 2)
- H2BC21 (H2B clustered histone 21)
- CAPN2 (calpain 2)
- HOOK1 (hook microtubule tethering protein 1)
- FOXA1 (forkhead box A1)
- CAV2 (caveolin 2)
- PLAUR (plasminogen activator, urokinase receptor)
- SLC1A4 (solute carrier family 1 member 4)
- NDC80 (NDC80 kinetochore complex component)
- TOB1 (transducer of ERBB2, 1)
- GOLGB1 (golgin B1)
- C1GALT1 (core 1 synthase, glycoprotein-N-acetylgalactosamine 3-beta-galactosyltransferase 1)
- IL15 (interleukin 15)
- MSN (moesin)
- TRIP10 (thyroid hormone receptor interactor 10)
- COQ7 (coenzyme Q7, hydroxylase)
- DDR1 (discoidin domain receptor tyrosine kinase 1)
- TSPAN13 (tetraspanin 13)
- ACTN1 (actinin alpha 1)
- EPHA2 (EPH receptor A2)
- TJP3 (tight junction protein 3)
- SERPINB8 (serpin family B member 8)
- IL7R (interleukin 7 receptor)
- IL6 (interleukin 6)
- CISH (cytokine inducible SH2 containing protein)
- GTPBP8 (GTP binding protein 8)
- PGR (progesterone receptor)
- ERBB3 (erb-b2 receptor tyrosine kinase 3)
- SF3A3 (splicing factor 3a subunit 3)
- ELF4 (E74 like ETS transcription factor 4)
- EXT1 (exostosin glycosyltransferase 1)
- PLSCR1 (phospholipid scramblase 1)
- TTK (TTK protein kinase)
- DONSON (DNA replication fork stabilization factor DONSON)
- FXYD3 (FXYD domain containing ion transport regulator 3)
- RND3 (Rho family GTPase 3)
- GLUD1 (glutamate dehydrogenase 1)
- CIRBP (cold inducible RNA binding protein)
- KIFC3 (kinesin family member C3)
- IGF2BP2 (insulin like growth factor 2 mRNA binding protein 2)
- SCHIP1 (schwannomin interacting protein 1)
- CXCL2 (C-X-C motif chemokine ligand 2)
- ZPR1 (ZPR1 zinc finger)
- LCN2 (lipocalin 2)
- GBP1 (guanylate binding protein 1)
- AR (androgen receptor)
- RHOB (ras homolog family member B)
- HSD17B7 (hydroxysteroid 17-beta dehydrogenase 7)
- NT5E (5'-nucleotidase ecto)
- KATNIP (katanin interacting protein)
- USP1 (ubiquitin specific peptidase 1)
- CTSC (cathepsin C)
- ACSL4 (acyl-CoA synthetase long chain family member 4)
- ADORA2B (adenosine A2b receptor)
- DNMT1 (DNA methyltransferase 1)
- SLC7A7 (solute carrier family 7 member 7)
- PRNP (prion protein (Kanno blood group))
- RAI14 (retinoic acid induced 14)
- POLI (DNA polymerase iota)
- ENO1 (enolase 1)
- ZNF91 (zinc finger protein 91)
- OSBPL3 (oxysterol binding protein like 3)
- SRPK1 (SRSF protein kinase 1)
- GSE1 (Gse1 coiled-coil protein)
- XBP1 (X-box binding protein 1)
- PAK1IP1 (PAK1 interacting protein 1)
